platelet alpha granule membrane
Homo sapiens, Harmonizome dataset GO Cellular Component Annotations 2015

The lipid bilayer surrounding the platelet alpha granule. (Gene Ontology, GO_0031092)

Link: http://amigo.geneontology.org/amigo/term/GO:0031092
Set type: cellular component

Genes (8):
ITGB3, ITGA2B, SELP, CD36, SNCA, PECAM1, SPARC, CD9
